Organism: Homo sapiens
Source: Enrichr library Rummagene transcription factors
Set type: gene sets mined from supplementary tables of open-access papers
Resource: https://rummagene.com/

Genes (392):
PIK3C3 ATG5 H3-3A ATF3 RBBP4 DGCR8 HDAC9 CCAR1 ARIH2 ZNF24 HMGA2 SIRT1 NCOA1 ATF6 NGFR RPA2 CSNK2A1 TNFRSF1A VIM TAF9 VDR MYOG PRPF40A PIAS4 RALBP1
MDC1 GTF2A2 STUB1 SETD1A PPP1CC POLR1G NFE2L2 FUS NAT10 CALCOCO1 NR3C1 BAK1 CDK2 TRADD RHEB FN1 RBPJ IKZF1 RALGDS CEBPB SMARCC1 EFEMP2 BIRC2 CASP4 THRA
NOC2L VRK1 NUB1 CASP1 CALM1 TNFRSF10B HDAC2 FOXO3 PGR BCOR CTCF IKBKB RPS8 EZH2 MTA2 CASP5 FOS KDM5A HSP90AA1 XIAP AGO2 FBXW7 GIT1 STAT3 RPTOR
E2F1 RPL23 HLA-DRB3 SMAD2 BABAM2 CCNB1 KHDRBS1 ANKRD24 TAF1A TOP1 EHMT1 CTBP1 SATB1 CREB1 MDM4 ANXA1 PML BCR CTNNB1 KIAA0408 CDC14A HDAC3 HCFC1 CSNK2A3 SMARCB1
NEDD8 TOP2A RNF146 CCNA1 YWHAZ EGFR RPS6KB1 MYLK TAF6 MAPK3 PPARG AR MDM2 ATP5MF HGS TP53BP1 BTG1 TP53 ADD1 NUCLEOLIN SRF SMAD7 WDR48 ATXN7 POU5F1B
ARHGDIA RBBP7 ACACA CCNE1 EHMT2 TAF1B MEF2C EIF3C DHX9 UBC RB1 YY1 SERPINB9 UBQLN1 USP39 TNFAIP3 NBN CASP7 TNFRSF10A GCM1 KAT8 INSIG2 TBX21 GTF2F1 RFC1
NCOR1 DR1 NOD1 AKT1 PSMA1 BIRC8 GOPC DEPTOR SEH1L CDKN1A CASP3 NR0B2 RAF1 CARS1 MORF4L1 PPME1 ATF7IP TADA1 GSK3B SF3B1 MBD4 APC UBE2I HSP90AA4P PRKAA2
KAT2B GTF2A1 MSH2 BCL2 GTF2E2 PAX6 RAC1 CDK1 TBC1D7 MNAT1 KAT5 UBE3A SETDB1 ABL1 SAP25 PLK3 MTOR MORF4L2 TRIM28 MATR3 NFKBIE SUMO2 NLRC4 RUNX1 PADI4
HDAC4 SNURF SPI1 SQSTM1 CDK8 RUVBL2 PPA1 BRCA1 ING2 BIN1 ESRRG DNM2 CBLC VHL KMT5A PHB1 PRKRA RICTOR NPM1 RAB4A CEBPZ EIF3F CENPU MAPK1 BID
TLE1 NFKB1 EP300 RNF185 IKBKG CASP6 AIRE ARRB1 PRMT1 SMAD3 SFN HLA-DRB1 TNFRSF10C NFKBIA SP3 TUBA1A TAF12 LYL1 NKX3-1 SMARCAD1 MAFK RCC1 SMARCA2 DDX21 MAPK10
POU5F1 SP1 PSMC2 CRADD ATM NCOA3 AKAP8L ATRX TRAF6 GATA6 EGR1 TAF5L CBX5 PQBP1 MYO7A NCOR2 GTF3C5 ORC2 CHUK TERF1 HLA-DRB5 SNRPN KAT2A SRRM2 TNFRSF10D
PARP1 HDAC1 ESR1 RHOA TRRAP PCNA TRIM32 PSME3 SUMO3 CDKN2A NKRF KDM1A CD4 SMARCC2 PRKDC CHAF1A CHD4 KLF1 SMN2 XRCC5 PPARGC1A CEBPD RPS3 HMGB1 YBX1
ESR2 CPSF6 RAD23A KLF6 NFYA CUX1 ARID4A SSB WDR5 FAS GTF3C4 CDK9 BAG2 TRAF2 NAGK MAGED1 SRC ILF3 CDH1 TBP SNCA FOXM1 GRB2 MAPT SUMO1
RELA TAF15 GAPDH IKZF3 SREBF1 HNF4A TAF10 EEF1A1P5 PRKCD ARNT NR1H2 ARHGAP17 EEF1A1 LRIF1 MYOD1 MYH9 RPLP1 PSMD2 MED1 CDC5L ZEB1 H2AC20 RPA1 WASL EIF3CL
BARD1 CREBBP JUNB HERC2 MSN GRB7 SUB1 NR4A1 PSMC5 SMN1 PTK2 HSPD1 ASF1A HIPK2 KLF9 H3-5 MYB NCOA2 ITCH HDAC5 POLR2A GRIP1 HSPA4 DVL2 COPS5
EIF2AK2 POU2F1 HLA-DRB4 IRF8 ZMIZ2 FAF1 STK11 LIG4 PIAS3 HNRNPK PELP1 SAP130 SRRM1 CDC20 EEF1G YWHAQ JUN

Gene list: PMC3669416-pone.0064838.s001.xls-mHTT-NFKB1 NFKB1
Study: PMC3669416
